# MRPL36 (mitochondrial ribosomal protein L36)

Organism: Homo sapiens
Source: LncTarD

Positively regulated targets (1):
- AZIN2-sv: Myocardial infarction, enhancer, angiogenesis(-);myocardial regeneration(-); PMID 30545799
